Organism: Homo sapiens
Source: Harmonizome dataset GO Biological Process Annotations 2015
Set type: biological process

Genes (47):
AHCY, ALDH18A1, ALDH7A1, ATIC, CHDH, CKM, CNDP2, CPS1, DHFR, DHFR2, DHPS, FPGS, GAMT, GART, GATM, GCH1, GCLC, GCLM, GGCT, GGT1, GGT5, GGT6, GGT7, GSS, HAGH,
MAT1A, MAT2A, MAT2B, MGST2, MTHFD1, MTHFD1L, MTHFD2, MTHFD2L, OPLAH, OTC, PADI1, PADI2, PADI3, PADI4, PADI6, PLOD1, PLSCR1, PNKD, PTDSS1, PTDSS2, SEPHS2, SLC27A1

Set: cellular modified amino acid biosynthetic process
The chemical reactions and pathways resulting in the formation of compounds derived from amino acids, organic acids containing one or more amino substituents. (Gene Ontology, GO_0042398)
Link: http://amigo.geneontology.org/amigo/term/GO:0042398
